Organism: Homo sapiens
Source: DISEASES (Jensen lab), knowledge channel; confidence from 1 to 5

Genes annotated directly: confidence 4, UniProtKB-KW (73):
- CFAP418 (cilia and flagella associated protein 418)
- PHYH (phytanoyl-CoA 2-hydroxylase)
- SCAPER (S-phase cyclin A associated protein in the ER)
- IFT140 (intraflagellar transport 140)
- GNAT1 (G protein subunit alpha transducin 1)
- HKDC1 (hexokinase domain containing 1)
- ARSG (arylsulfatase G)
- NPHP1 (nephrocystin 1)
- BBS2 (Bardet-Biedl syndrome 2)
- TLR4 (toll like receptor 4)
- TUBB4B (tubulin beta 4B class IVb)
- CLCC1 (chloride channel CLIC like 1)
- IFT54 (intraflagellar transport 54)
- HK1 (hexokinase 1)
- KIF3B (kinesin family member 3B)
- PRPF4 (pre-mRNA splicing tri-snRNP complex factor PRPF4)
- ALMS1 (ALMS1 centrosome and basal body associated protein)
- IDH3A (isocitrate dehydrogenase (NAD(+)) 3 catalytic subunit alpha)
- PCYT1A (phosphate cytidylyltransferase 1A, choline)
- TRNT1 (tRNA nucleotidyl transferase 1)
- DHDDS (dehydrodolichyl diphosphate synthase subunit)
- IFT172 (intraflagellar transport 172)
- SLC4A4 (solute carrier family 4 member 4)
- WHRN (whirlin)
- SDCCAG8 (SHH signaling and ciliogenesis regulator SDCCAG8)
- GNB3 (G protein subunit beta 3)
- CEP250 (centrosomal protein 250)
- PEX7 (peroxisomal biogenesis factor 7)
- IMPG1 (interphotoreceptor matrix proteoglycan 1)
- MT-ATP6 (mitochondrially encoded ATP synthase 6)
- ARHGEF18-2
- PNPLA6 (patatin like domain 6, lysophospholipase)
- AGBL5 (AGBL carboxypeptidase 5)
- HARS1 (histidyl-tRNA synthetase 1)
- ESPN (espin)
- POMGNT1 (protein O-linked mannose N-acetylglucosaminyltransferase 1 (beta 1,2-))
- USH1G (USH1 protein network component sans)
- PRPF6 (pre-mRNA processing factor 6)
- TMEM216 (transmembrane protein 216)
- NEK2 (NIMA related kinase 2)
- ARHGEF18 (Rho/Rac guanine nucleotide exchange factor 18)
- NYX (nyctalopin)
- REEP6 (receptor accessory protein 6)
- CEP78 (centrosomal protein 78)
- MYO7A (myosin VIIA)
- SAMD11 (sterile alpha motif domain containing 11)
- VWA8 (von Willebrand factor A domain containing 8)
- ARL6 (ARF like GTPase 6)
- RP1L1 (RP1 like 1)
- PCDH15 (protocadherin related 15)
- EXOSC2 (exosome component 2)
- CDH23 (cadherin related 23)
- FLVCR1 (FLVCR choline and heme transporter 1)
- USH1C (USH1 protein network component harmonin)
- TMEM67 (transmembrane protein 67)
- ABHD12 (abhydrolase domain containing 12, lysophospholipase)
- HGSNAT (heparan-alpha-glucosaminide N-acetyltransferase)
- KIAA1549 (KIAA1549)
- TLCD3B (TLC domain containing 3B)
- MAK (male germ cell associated kinase)
- SLC7A14 (solute carrier family 7 member 14)
- PDZD7 (PDZ domain containing 7)
- PPP2R3C (protein phosphatase 2 regulatory subunit B''gamma)
- CIB2 (calcium and integrin binding family member 2)
- GRK1 (G protein-coupled receptor kinase 1)
- DHX38 (DEAH-box helicase 38)
- PRPS1 (phosphoribosyl pyrophosphate synthetase 1)
- CRB2 (crumbs cell polarity complex component 2)
- OFD1 (OFD1 centriole and centriolar satellite protein)
- NPHP4 (nephrocystin 4)
- MFRP (membrane frizzled-related protein)
- AHR (aryl hydrocarbon receptor)
- ADGRV1 (adhesion G protein-coupled receptor V1)

Genes annotated directly: confidence 5, MedlinePlus | confidence 4, UniProtKB-KW (96):
IQCB1, ABCA4, RPE65, C3, ERCC6, CFH, CFI, RPGR, FBLN5, FAM161A, BEST1, GUCA1A, LRIT3, CX3CR1, ELOVL4, PITPNM3, USP45, C9, RHO, CA4, PDE6A, NR2E3, NMNAT1, GRM6, HMCN1,
PCARE, ZNF513, SNRNP200, PRPF31, KCNV2, CNGA1, UNC119, EYS, TTLL5, SAG, CACNA1F, NRL, CFB, CEP290, LCA5, RPGRIP1, POC1B, CST3, CLRN1, LRAT, CNGA3, CDHR1, PRPF3, RP1, PRPF8,
SLC24A1, RAX2, IDH3B, RP2, ZNF408, SEMA4A, KCNJ13, CNGB3, RDH12, RP9, SPATA7, ROM1, PDE6G, GDF6, PRCD, RD3, PROM1, CNGB1, USH2A, ARMS2, PDE6B, IMPDH1, RGR, AIPL1, HTRA1,
C2, TOPORS, IMPG2, TRPM1, RIMS1, WDR19, RBP3, TTC8, MERTK, CNNM4, KLHL7, GPR179, GUCA1B, DRAM2, CRB1, TULP1, ADAM9, RAB28, PRPH2, GUCY2D, CRX

Genes annotated directly: confidence 5, MedlinePlus (38):
RB1, CFAP410, FSCN2, MYCN, LRP5, CFHR4, APOE, F13B, TIMP3, TNFRSF10A, CABP4, LIPC, KIF11, MT-TS2, NDP, TSPAN12, COL10A1, CFHR2, CACNA2D4, FILIP1L, COL8A1, AADAC, CFHR3, CYP4V2, CETP,
CTNNB1, MAP2, RGS9, RS1, FRK, RGS9BP, CFHR5, PDE6C, CERKL, CFHR1, RLBP1, FZD4, ASPM

Term: ICD10:H359
